Set: haltere morphogenesis (GO:0048735)
Species: Drosophila melanogaster
Database: FlyEnrichr library GO Biological Process GeneRIF Predicted zscore
Set type: genes predicted for the term from their co-expression with genes already linked to it

Genes (106):
18w, ab, Acn, Act5C, ara, bowl, br, brk, Cad96Ca, Cad99C, ci, Cirl, crb, CtBP, Dad, dally, Dlish, Dll, dlp, Doc2, drl, ds, ec, ed, Egfr,
emc, en, Eogt, esn, ex, exd, eyg, Fas3, fj, fng, fra, ft, fz2, gbb, Gli, grh, grn, gukh, hbs, heph, hh, hth, ihog, Inx2, Inx3,
jing, kkv, knk, Lac, Lam, mav, mirr, mth, mthl5, N, nkd, noc, Nrg, Nrx-IV, nub, ogre, pk, PlexB, pod1, pon, Poxn, Psi, psq, ptc, qsm,
Rm62, rn, robo2, rols, salm, salr, sano, sas, sd, sdk, Sema2b, Ser, shf, shg, sinu, Src42A, ss, stan, tara, tkv, tnc, Toll-7, Tollo, Trl, trn,
uif, vari, vg, wg, Wnt5, zip
